glucose 6-phosphate metabolic process
Homo sapiens, Harmonizome dataset GO Biological Process Annotations 2025

The chemical reactions and pathways involving glucose 6-phosphate, a monophosphorylated derivative of glucose with the phosphate group attached to C-6. (Gene Ontology, GO_0051156)

Link: http://amigo.geneontology.org/amigo/term/GO:0051156
Set type: biological process
Association: gene-biological process associations from curated gene annotations
Measurement: association by literature curation

Genes (18):
DERA G6PC1 G6PC2 G6PC3 GNPDA1 HKDC1 HOOK2 HOOK3 MAP4K2 PGLS PHGDH RBKS RPE RPIA SHPK TAC4 TKT UBL4A
